Organism: Xenopus laevis
Source: Alliance of Genome Resources disease annotations
Evidence codes: IEA electronic annotation

Associated genes (2):
- chmp1a.S (charged multivesicular body protein 1A S homeolog): implicated via orthology, IEA based on CHMP1A (Hsa)
- chmp1a.L (charged multivesicular body protein 1A L homeolog): implicated via orthology, IEA based on CHMP1A (Hsa)

Disease: pontocerebellar hypoplasia type 8
A pontocerebellar hypoplasia that is characterized by delayed psychomotor development, chorea, hypotonia, spasticity and visual defects, has material basis in autosomal recessive inheritance of mutation in the CHMP1A gene.
Identifier: DOID:0060277
Synonyms: CHMP1A-RELATED CONDITION; PCH8
Parent terms: is a pontocerebellar hypoplasia
